positive regulation of cellular defense response
Arabidopsis thaliana, Gene Ontology annotations

Any process that activates or increases the frequency, rate or extent of cellular defense response.

Identifier: GO:0010186
Synonyms: positive regulation of cellular defence response; up regulation of cellular defense response; up-regulation of cellular defense response; upregulation of cellular defense response
Parent terms: is a regulation of cellular defense response; is a positive regulation of defense response
Regulates: positively regulates cellular defense response
Aspect: biological process
Evidence codes: IMP mutant phenotype

Genes annotated directly (2):
- AT2G03300 (Toll-Interleukin-Resistance (TIR) domain family protein): acts upstream of or within, IMP PMID:27802841
- AT5G43410 (Integrase-type DNA-binding superfamily protein): acts upstream of or within, IMP PMID:26038230
